InterPro Predicted Protein Domain Annotations
Organism: Homo sapiens
Source: Harmonizome
Protein domains predicted for gene products based on sequence similarity to known domain signatures

## UV excision repair protein Rad23
Genes: RAD23A, RAD23B

## SNARE-complex protein Syntaxin-18 N-terminal
Genes: STX18

## Sphingomyelin phosphodiesterase
Genes: SMPD1

## Basal body-orientation factor 1
Genes: BBOF1

## Adenylosuccinate synthetase isozyme 2, chordates
Genes: ADSS2

## Gap junction alpha-5 protein (Cx40)
Genes: GJA5

## Putative polysaccharide biosynthesis protein
Genes: PBDC1

## ATP synthase subunit alpha-like domain
Genes: ATP5F1A

## Surfactant-associated polypeptide, palmitoylation site
Genes: SFTPC

## Glycoside hydrolase, family 39
Genes: IDUA

## RZZ complex, subunit Zw10
Genes: ZW10

## Coiled-coil domain-containing protein 8
Genes: CCDC8

## Mediator complex, subunit Med10
Genes: MED10

## Protein import receptor MAS20
Genes: TOMM20, TOMM20L

## Dynein assembly factor 3, C-terminal domain
Genes: DNAAF3

## Interleukin-1 receptor-associated kinase 1-binding protein 1
Genes: IRAK1BP1

## Acetyl-coenzyme A transporter 1
Genes: SLC33A1

## Signal transducer and activator of transcription 4
Genes: STAT4

## Copper amine oxidase, N-terminal
Genes: AOC1, AOC2, AOC3

## Amyloidogenic glycoprotein, amyloid-beta peptide
Genes: APP

## ATPase, F0 complex, B chain/subunit B
Genes: ATP5PB

## ATP-binding cassette subfamily C member 9
Genes: ABCC9

## Glycoside hydrolase, family 85
Genes: ENGASE

## Casein Kinase 2 substrate
Genes: AIRIM

## V-type ATPase, V0 complex, 116kDa subunit family
Genes: ATP6V0A1, ATP6V0A2, ATP6V0A4, TCIRG1

## Transcription factor 7-like 1
Genes: TCF7L1

## T-cell activation inhibitor, mitochondrial
Genes: TCAIM

## UbiB domain
Genes: ADCK1, ADCK2, COQ8A, COQ8B, ADCK5

## Translocon-associated, gamma subunit
Genes: SSR3

## Mas-related G protein-coupled receptor E
Genes: MRGPRE

